Disease: neurodevelopmental disorder with microcephaly, seizures, and cortical atrophy
Species: Homo sapiens
Database: Alliance of Genome Resources disease annotations
Description: An autosomal recessive intellectual developmental disorder characterized by severe global developmental delay with poor motor and intellectual function apparent soon after birth; postnatal progressive microcephaly; and early-onset, frequent, and often intractable seizures that has material basis in homozygous or compound heterozygous mutation in the VARS1 gene on chromosome 6p21.
Identifier: DOID:0070755
Synonyms: NDMSCA; VARS1-related condition
Parent terms: is a autosomal recessive intellectual developmental disorder
Evidence codes: IAGP association of genotype and phenotype

Associated genes (1):
- VARS1 (valyl-tRNA synthetase 1): implicated, IAGP
